microRNA set: GO0030278 regulation of ossification
Species: Mus musculus
Database: miEAA, miRWalk GO mature

microRNAs (19):
- mmu-miR-34c-5p
- mmu-miR-136-5p
- mmu-miR-204-5p
- mmu-miR-301b-3p
- mmu-mir-137
- mmu-miR-181a-5p
- mmu-miR-217-5p
- mmu-miR-2861
- mmu-miR-9-5p
- mmu-miR-425-5p
- mmu-miR-338-3p
- mmu-miR-211-5p
- mmu-miR-205-5p
- mmu-miR-135a-5p
- mmu-miR-133a-3p
- mmu-miR-23a-3p
- mmu-miR-30c-5p
- mmu-miR-218-5p
- mmu-miR-7b-5p
